Organism: Homo sapiens
Source: Harmonizome dataset GO Biological Process Annotations 2015
Set type: biological process

Genes (17):
- ARID1A (AT-rich interaction domain 1A)
- ARID2 (AT-rich interaction domain 2)
- H2AC25 (H2A clustered histone 25)
- H2BC1 (H2B clustered histone 1)
- HMGA1 (high mobility group AT-hook 1)
- NFE2 (nuclear factor, erythroid 2)
- SET (SET nuclear proto-oncogene)
- SMARCA4 (SWI/SNF related BAF chromatin remodeling complex subunit ATPase 4)
- SMARCB1 (SWI/SNF related BAF chromatin remodeling complex subunit B1)
- SMARCC1 (SWI/SNF related BAF chromatin remodeling complex subunit C1)
- SMARCC2 (SWI/SNF related BAF chromatin remodeling complex subunit C2)
- SMARCD1 (SWI/SNF related BAF chromatin remodeling complex subunit D1)
- SMARCD2 (SWI/SNF related BAF chromatin remodeling complex subunit D2)
- SMARCD3 (SWI/SNF related BAF chromatin remodeling complex subunit D3)
- SMARCE1 (SWI/SNF related BAF chromatin remodeling complex subunit E1)
- SUPT16H (SPT16 homolog, facilitates chromatin remodeling subunit)
- TNP1 (transition protein 1)

Gene set: protein-dna complex disassembly
The disaggregation of a protein-DNA complex into its constituent components. (Gene Ontology, GO_0032986)
Link: http://amigo.geneontology.org/amigo/term/GO:0032986
